OmpR iModulon
Escherichia coli K-12 MG1655, iModulonDB, dataset precise815

Regulator: OmpR
Category: Membrane Homeostasis
Overlap with the known regulon: precision 67%, recall 18%
Method: independent component analysis of an RNA expression compendium
Expression variance explained: 0.22%

Member genes:
- ymdF (b4518): conserved protein YmdF
- narV (b1465): nitrate reductase Z subunit gamma [Energy production and conversion]
- narW (b1466): NarW, putative private chaperone for NarZ nitrate reductase subunit [Energy production and conversion]
- narY (b1467): nitrate reductase Z subunit beta [Energy production and conversion]
- narZ (b1468): nitrate reductase Z subunit alpha [Energy production and conversion]
- narU (b1469): nitrate/nitrite transporter NarU [Inorganic ion transport and metabolism]
- ompC (b2215): outer membrane porin C [Cell wall/membrane/envelope biogenesis]
- yhdV (b3267): lipoprotein YhdV [Function unknown]
- ompR (b3405): DNA-binding transcriptional dual regulator OmpR [Transcription]
